# abnormal T-helper 2 physiology

Organism: Mus musculus
Source: Mouse Genome Informatics, Mammalian Phenotype annotations of single-gene genotypes

abnormal function of the type of T-helper cell whose cytokine production promotes defense against extracellular parasites and humoral immune responses typical of allergy

Genes whose perturbation gives this phenotype (60):
- Atf3 (activating transcription factor 3): Atf3<tm1Dron>/Atf3<tm1Dron> PMID:18794337
- Bcl6 (B cell leukemia/lymphoma 6): Bcl6<tm1Rdf>/Bcl6<tm1Rdf> PMID:9171827; Bcl6<tm2Rdf>/Bcl6<tm2Rdf> PMID:9171827
- Btn2a2 (butyrophilin, subfamily 2, member A2): Btn2a2<tm1.2Wrth>/Btn2a2<tm1.2Wrth> PMID:26809444
- C3ar1 (complement component 3a receptor 1): C3ar1<tm1Raw>/C3ar1<tm1Raw> PMID:12421977
- Cbx5 (chromobox 5): Cbx5<tm1.1Ics>/Cbx5<tm1.1Ics> PMID:22763435
- Ccrl2 (C-C motif chemokine receptor-like 2): Ccrl2<tm1Ssoz>/Ccrl2<tm1Ssoz> PMID:20606167
- Cd276 (CD276 antigen): Cd276<tm1Lpc>/Cd276<tm1Lpc> PMID:26065426
- Cd28 (CD28 antigen): Cd28<tm1Mak>/Cd28<tm1Mak> PMID:8808683
- Cd40lg (CD40 ligand): Cd40lg<tm1Flv>/Cd40lg<tm1Flv> PMID:7882172
- Cd44 (CD44 antigen): Cd44<tm1Ugu>/Cd44<tm1Ugu> PMID:10859330; Cd44<tm1.1Ugu>/Cd44<tm1.1Ugu> PMID:10859330
- Cd81 (CD81 antigen): Cd81<tm1Lvy>/Cd81<tm1Lvy> PMID:9126932; Cd81<tm1Lvy>/Cd81<tm1Lvy> PMID:9482907
- Cebpb (CCAAT/enhancer binding protein beta): Cebpb<tm1Vpo>/Cebpb<tm1Vpo> PMID:7744000
- Chi3l1 (chitinase 3 like 1): Chi3l1<tm1Eli>/Chi3l1<tm1Eli> PMID:19414556
- Cxcr2 (C-X-C motif chemokine receptor 2): Cxcr2<tm1Mwm>/Cxcr2<tm1Mwm> PMID:11801688
- Dennd1b (DENN domain containing 1B): Dennd1b<tm1.2Achn>/Dennd1b<tm1.2Achn> PMID:26774822
- Ecm1 (extracellular matrix protein 1): Ecm1<tm1Bsun>/Ecm1<tm1Bsun> PMID:21217760
- Exph5 (exophilin 5): Exph5<tm1Tiz>/Exph5<tm1Tiz> PMID:32240120
- Fas (Fas cell surface death receptor): Fas<lpr>/Fas<lpr> PMID:6444324
- Gadd45b (growth arrest and DNA-damage-inducible 45 beta): Gadd45b<tm1Flv>/Gadd45b<tm1Flv> PMID:14691480
- Gpr84 (G protein-coupled receptor 84): Gpr84<tm1Lex>/Gpr84<tm1Lex> PMID:15993493
- Icos (inducible T cell co-stimulator): Icos<tm1Flv>/Icos<tm1Flv> PMID:11343121
- Icosl (icos ligand): Icosl<tm1Cdon>/Icosl<tm1Cdon> PMID:14615582
- Ifngr2 (interferon gamma receptor 2): Ifngr2<tm1Pbro>/Ifngr2<tm1Pbro> PMID:11118001
- Il13 (interleukin 13): Il13<tm2Anjm>/Il13<tm2Anjm> PMID:10330435; Il4/Il13<tm3Anjm>/Il4/Il13<tm3Anjm> PMID:10330435
- Il13ra1 (interleukin 13 receptor, alpha 1): Il13ra1<tm1Twy>/Y PMID:18066066
- Il1rl1 (interleukin 1 receptor-like 1): Il1rl1<tm1Anjm>/Il1rl1<tm1Anjm> PMID:10727469
- Il21r (interleukin 21 receptor): Il21r<tm1Kopf>/Il21r<tm1Kopf> PMID:17077330; Il21r<tm1Day>/Il21r<tm1Day> PMID:16778988
- Il33 (interleukin 33): Il33<tm1Aki>/Il33<tm1Aki> PMID:22331917
- Il4 (interleukin 4): Il4<tm1Cgn>/Il4<tm1Cgn> PMID:10330435; Il4/Il13<tm3Anjm>/Il4/Il13<tm3Anjm> PMID:10330435; Il4<tm1Nnt>/Il4<tm1Nnt> PMID:8906833; 1 more
- Il4ra (interleukin 4 receptor, alpha): Il4ra<tm1Sz>/Il4ra<tm1Sz> PMID:9380721; Il4ra<tm2Tch>/Il4ra<tm2Tch> PMID:19770271
- Il6 (interleukin 6): Il6<tm1Poli>/Il6<tm1Poli> PMID:8666893
- Jund (jun D proto-oncogene, AP-1 transcription factor subunit): Jund<tm1Mya>/Jund<tm1Mya> PMID:15029240
- Lat (linker for activation of T cells): Lat<tm1.1Mal>/Lat<tm1.1Mal> PMID:16887989; Lat<tm1.1Mal>/Lat<tm1.1Mal> PMID:18209052
- Ndfip1 (Nedd4 family interacting protein 1): Ndfip1<Gt(RRD002)Byg>/Ndfip1<Gt(RRD002)Byg> PMID:17137798
- Nfatc1 (nuclear factor of activated T cells, cytoplasmic, calcineurin dependent 1): Nfatc1<tm1Glm>/Nfatc1<tm2Glm> PMID:9462518
- Nfatc2 (nuclear factor of activated T cells, cytoplasmic, calcineurin dependent 2): Nfatc2<tm1Srf>/Nfatc2<tm1Srf> PMID:14573689
- Nfatc2ip (nuclear factor of activated T cells, cytoplasmic, calcineurin dependent 2 interacting protein): Nfatc2ip<tm1.1Glm>/Nfatc2ip<tm1.1Glm> PMID:20133688
- Nlrp10 (NLR family, pyrin domain containing 10): Nlrp10<tm1Seis>/Nlrp10<tm1Seis> PMID:22538615
- Nme2 (NME/NM23 nucleoside diphosphate kinase 2): Nme2<Gt(69C10)Cmhd>/Nme2<Gt(69C10)Cmhd> PMID:20884616
- Pawr (pro-apoptotic WT1 regulator): Pawr<tm1Jmos>/Pawr<tm1Jmos> PMID:12970181
- Pcgf2 (polycomb group ring finger 2): Pcgf2<tm1Hko>/Pcgf2<tm1Hko> PMID:11520462
- Pik3cg (phosphatidylinositol-4,5-bisphosphate 3-kinase catalytic subunit gamma): Pik3cg<tm1Pngr>/Pik3cg<tm1Pngr> PMID:10669416
- Pirb (paired Ig-like receptor B): Pirb<tm1Ttk>/Pirb<tm1Ttk> PMID:12021780
- Pou2af1 (POU domain, class 2, associating factor 1): Pou2af1<tm1Pjln>/Pou2af1<tm1Pjln> PMID:17568779
- Prkcq (protein kinase C, theta): Prkcq<tm1Litt>/Prkcq<tm1Litt> PMID:15528385
- Rad50 (RAD50 double strand break repair protein): Rad50<tm1Flv>/Rad50<tm1Flv> PMID:15608641
- Retnla (resistin like alpha): Retnla<tm1Mer>/Retnla<tm1Mer> PMID:19349464
- Rgs16 (regulator of G-protein signaling 16): Rgs16<tm1.1Drue>/Rgs16<tm1.1Drue> PMID:22593615
- Rhog (ras homolog family member G): Rhog<tm1Tnr>/Rhog<tm1Tnr> PMID:14701744
- Samsn1 (SAM domain, SH3 domain and nuclear localization signals, 1): Samsn1<tm1Xyw>/Samsn1<tm1Xyw> PMID:19923443
- Slamf6 (SLAM family member 6): Slamf6<tm1Dhow>/Slamf6<tm1Dhow> PMID:15879084
- Stat1 (signal transducer and activator of transcription 1): Stat1<fae>/Stat1<fae>
- Stat4 (signal transducer and activator of transcription 4): Stat4<tm1Gru>/Stat4<tm1Gru> PMID:8700209
- Stat6 (signal transducer and activator of transcription 6): Stat6<tm1Aki>/Stat6<tm1Aki> PMID:8602263
- Suv39h1 (suppressor of variegation 3-9 1): Suv39h1<tm1Jnw>/Suv39h1<tm1Jnw> PMID:22763435
- Tlr4 (toll-like receptor 4): Tlr4<Lps-d>/Tlr4<Lps-d> PMID:15684036
- Tnfrsf21 (tumor necrosis factor receptor superfamily, member 21): Tnfrsf21<tm1Vmd>/Tnfrsf21<tm1Vmd> PMID:11714751; Tnfrsf21<tm1Ddy>/Tnfrsf21<tm1Ddy> PMID:11485735
- Tnfrsf4 (tumor necrosis factor receptor superfamily, member 4): Tnfrsf4<tm1Nik>/Tnfrsf4<tm1Nik> PMID:11157058
- Trim27 (tripartite motif-containing 27): Trim27<Gt(345D11)Cmhd>/Trim27<Gt(345D11)Cmhd> PMID:22128329
- Tslp (thymic stromal lymphopoietin): Tslp<tm1Sfz>/Tslp<tm1Sfz> PMID:23437132

Identifier: MP:0005466
Synonyms: abnormal helper T cell type 2 function; abnormal helper T lymphocyte type 2 function; abnormal helper T-cell type 2 function; abnormal helper T-lymphocyte type 2 function; abnormal T helper 2 function; abnormal T helper 2 physiology
Parent terms: is a abnormal CD4-positive, alpha-beta T cell physiology
